# hsa-miR-142-3p

Organism: Homo sapiens
Source: Harmonizome dataset MiRTarBase microRNA Targets
Set type: microRNA
Association: target gene-microRNA associations from low-throughput or high-throughput microRNA targeting studies
Measurement: association by data aggregation

Genes (107):
- YES1 (YES proto-oncogene 1, Src family tyrosine kinase)
- CDC6 (cell division cycle 6)
- FBXO3 (F-box protein 3)
- KRTAP4-5 (keratin associated protein 4-5)
- HOXA13 (homeobox A13)
- ENAH (ENAH actin regulator)
- NSFL1C (NSFL1 cofactor)
- C2 (complement C2)
- PITPNC1 (phosphatidylinositol transfer protein cytoplasmic 1)
- SLC37A3 (solute carrier family 37 member 3)
- MORF4L1 (mortality factor 4 like 1)
- PCMTD2 (protein-L-isoaspartate (D-aspartate) O-methyltransferase domain containing 2)
- TLCD5 (TLC domain containing 5)
- RAC1 (Rac family small GTPase 1)
- ARL15 (ARF like GTPase 15)
- CNIH4 (cornichon family member 4)
- PPP2R2C (protein phosphatase 2 regulatory subunit Bgamma)
- KCTD12 (potassium channel tetramerization domain containing 12)
- DNAJB4 (DnaJ heat shock protein family (Hsp40) member B4)
- ALAD (aminolevulinate dehydratase)
- CALCOCO2 (calcium binding and coiled-coil domain 2)
- AGTR2 (angiotensin II receptor type 2)
- ETNK2 (ethanolamine kinase 2)
- TNIP3 (TNFAIP3 interacting protein 3)
- BMP8A (bone morphogenetic protein 8a)
- INCENP (inner centromere protein)
- PCDHGA10 (protocadherin gamma subfamily A, 10)
- TSPAN6 (tetraspanin 6)
- ABCC9 (ATP binding cassette subfamily C member 9)
- CDCA4 (cell division cycle associated 4)
- RPE (ribulose-5-phosphate-3-epimerase)
- TUBAL3 (tubulin alpha like 3)
- RNF170 (ring finger protein 170)
- MORF4L2 (mortality factor 4 like 2)
- PCDHB14 (protocadherin beta 14)
- KIAA1191 (KIAA1191)
- TPSG1 (tryptase gamma 1)
- EDEM3 (ER degradation enhancing alpha-mannosidase like protein 3)
- GOLGA5 (golgin A5)
- GNAQ (G protein subunit alpha q)
- FAM209A (family with sequence similarity 209 member A)
- CRH (corticotropin releasing hormone)
- VSIG1 (V-set and immunoglobulin domain containing 1)
- ZCCHC14 (zinc finger CCHC-type containing 14)
- MCFD2 (multiple coagulation factor deficiency 2, ER cargo receptor complex subunit)
- UBE2W (ubiquitin conjugating enzyme E2 W)
- IRF2BP1 (interferon regulatory factor 2 binding protein 1)
- GPC4 (glypican 4)
- MRGPRX1 (MAS related GPR family member X1)
- ZNF236 (zinc finger protein 236)
- HSFY2 (heat shock transcription factor Y-linked 2)
- SKP2 (S-phase kinase associated protein 2)
- ATP2A2 (ATPase sarcoplasmic/endoplasmic reticulum Ca2+ transporting 2)
- SIGLEC10 (sialic acid binding Ig like lectin 10)
- EVI2B (ecotropic viral integration site 2B)
- MESP2 (mesoderm posterior bHLH transcription factor 2)
- SLC35F5 (solute carrier family 35 member F5)
- TRIM36 (tripartite motif containing 36)
- INSIG2 (insulin induced gene 2)
- C9orf72 (C9orf72-SMCR8 complex subunit)
- CLEC4D (C-type lectin domain family 4 member D)
- C11orf16 (chromosome 11 open reading frame 16)
- ARHGAP12 (Rho GTPase activating protein 12)
- ARL6IP6 (ARF like GTPase 6 interacting protein 6)
- ARF4 (ARF GTPase 4)
- ARL14EP (ARF like GTPase 14 effector protein)
- BRMS1L (BRMS1 like transcriptional repressor)
- PSMB5 (proteasome 20S subunit beta 5)
- DOCK10 (dedicator of cytokinesis 10)
- SH2D1A (SH2 domain containing 1A)
- CCNJ (cyclin J)
- GPD1L (glycerol-3-phosphate dehydrogenase 1 like)
- SECISBP2 (SECIS binding protein 2)
- TGFBR1 (transforming growth factor beta receptor 1)
- IFT38 (intraflagellar transport 38)
- PROM1 (prominin 1)
- ZNF608 (zinc finger protein 608)
- BOD1 (biorientation of chromosomes in cell division 1)
- PCDHGA2 (protocadherin gamma subfamily A, 2)
- ZNF701 (zinc finger protein 701)
- SPMIP4 (sperm microtubule inner protein 4)
- MAN1A2 (mannosidase alpha class 1A member 2)
- ITGAV (integrin subunit alpha V)
- CA5B (carbonic anhydrase 5B)
- MROH7 (maestro heat like repeat family member 7)
- RIPOR1 (RHO family interacting cell polarization regulator 1)
- KCND3 (potassium voltage-gated channel subfamily D member 3)
- ARL10 (ARF like GTPase 10)
- AGBL2 (AGBL carboxypeptidase 2)
- FAM177A1 (family with sequence similarity 177 member A1)
- TAS2R7 (taste 2 receptor member 7)
- RRM2B (ribonucleotide reductase regulatory TP53 inducible subunit M2B)
- NAP1L2 (nucleosome assembly protein 1 like 2)
- RGS5 (regulator of G protein signaling 5)
- NCKAP1 (NCK associated protein 1)
- CLOCK (clock circadian regulator)
- PSMD12 (proteasome 26S subunit, non-ATPase 12)
- CLIC4 (CLIC family member 4)
- UGT2B17 (UDP glucuronosyltransferase family 2 member B17)
- TSLIG3A (tRNA splicing ligase complex subunit 3A)
- BMAL1 (basic helix-loop-helix ARNT like 1)
- DCTN4 (dynactin subunit 4)
- C4BPB (complement component 4 binding protein beta)
- SYT4 (synaptotagmin 4)
- TAOK1 (TAO kinase 1)
- C5orf24 (chromosome 5 open reading frame 24)
- NEFH (neurofilament heavy chain)

Link: http://mirtarbase.mbc.nctu.edu.tw/php/detail.php?mirtid=MIRT006370
